Organism: Xenopus laevis
Source: Alliance of Genome Resources disease annotations
Evidence codes: IEA electronic annotation

Associated genes (1):
- fktn.S (fukutin S homeolog): implicated via orthology, IEA based on FKTN (Hsa)

Disease: autosomal recessive limb-girdle muscular dystrophy type 2M
An autosomal recessive limb-girdle muscular dystrophy that has material basis in homozygous or compound heterozygous mutation in the gene encoding fukutin (FKTN) on chromosome 9q31.
Identifier: DOID:0110296
Synonyms: autosomal recessive limb-girdle muscular dystrophy 13; LGMD2M; LGMDR13; limb-girdle muscular dystrophy-dystroglycanopathy, type C4; limb-girdle muscular dystrophy type 2M; MDDGC4
Parent terms: is a autosomal recessive limb-girdle muscular dystrophy
